Organism: Homo sapiens
Source: Alliance of Genome Resources disease annotations
Evidence codes: IAGP association of genotype and phenotype

Associated genes (1):
- FGFR2 (fibroblast growth factor receptor 2): implicated, IAGP

Disease: Antley-Bixler syndrome without disordered steroidogenesis
An Antley-Bixler syndrome that has material basis in heterozygous mutation in a fibroblast growth factor receptor gene, FGFR2, on chromosome 10q26 and is an exclusively skeletal form of Antley-Bixler syndrome.
Identifier: DOID:0081290
Synonyms: ABS2; Antley-Bixler syndrome without genital anomalies or disordered steroidogenesis
Parent terms: is a autosomal dominant disease; is a Antley-Bixler syndrome
